# Lenz-Majewski hyperostotic dwarfism

Organism: Rattus norvegicus
Source: Alliance of Genome Resources disease annotations
Evidence codes: IEA electronic annotation

A syndrome characterized by intellectual disability, sclerosing bone dysplasia, distinct craniofacial, dental, cutaneous and distal-limb anomalies that has material basis in heterozygous mutation in the PTDSS1 gene on chromosome 8q22.1.

Associated genes (1):
- Ptdss1 (phosphatidylserine synthase 1): implicated via orthology, IEA based on PTDSS1 (Hsa)

Identifier: DOID:0111507
Synonyms: delayed closure of fontanel, proximal symphalangism, prominent cutaneous veins,mental retardation, and progressive skeletal sclerosis; Lenz-Majewski hyperostosis syndrome; Lenz-Majewski syndrome; LMHD; multiple congenital anomalies, mental retardation, and progressive skeletal sclerosis; PTDSS1-RELATED CONDITION
Parent terms: is a autosomal dominant disease; is a bone development disease; is a intellectual disability; is a syndrome; is a Multiple Abnormalities
